Organism: Homo sapiens
Source: Enrichr library Rare Diseases AutoRIF Gene Lists
Set type: genes associated with a disease
Resource: https://amp.pharm.mssm.edu/geneshot/

Genes (17):
- AGA (aspartylglucosaminidase)
- BAD (BCL2 associated agonist of cell death)
- BCR (BCR activator of RhoGEF and GTPase)
- CEACAM5 (CEA cell adhesion molecule 5)
- ERAS (ES cell expressed Ras)
- FES (FES proto-oncogene, tyrosine kinase)
- FLNA (filamin A)
- GEM (GTP binding protein overexpressed in skeletal muscle)
- HAL (histidine ammonia-lyase)
- HIRA (histone cell cycle regulator)
- KARS1 (lysyl-tRNA synthetase 1)
- MAL (mal, T cell differentiation protein (MAL blood group))
- MTHFR (methylenetetrahydrofolate reductase)
- PDF (peptide deformylase, mitochondrial)
- POLE (DNA polymerase epsilon, catalytic subunit)
- SCD (stearoyl-CoA desaturase)
- SMS (spermine synthase)

Gene set: Wandering spleen
